# mss

Organism: Homo sapiens
Source: Harmonizome dataset GeneRIF Biological Term Annotations
Set type: biological term
Association: gene-biological term associations from literature-supported statements describing functions of genes
Measurement: association by literature curation

Genes (12):
KRAS SIL1 SLCO5A1 SMAD4 BMP2 SULF1 MLH1 TFAM RAD50 BRAF TP53 MBD4
